Set: Nucleus of the posterior commissure
Species: Mus musculus
Database: Enrichr library Allen Brain Atlas
Set type: genes expressed above or below the brain average in a brain structure
Resource: http://www.brain-map.org/

Up-regulated or higher (301):
Bend6, Zap70, Cdkl1, Gpbp1, Fbxl12, C20ORF96, Zfp628, Taf1, Plcb2, Gtsf1, Pygl, Ccdc82, Amtn, Npr1, Cachd1, Vav3, Ramp3, Sertad3, Nlrc5, Cntnap4, Tex13b, Gpr151, Hip1r, Togaram2, Pstpip1,
Ddx20, Clcnkb, Tfap2d, Il4ra, Rbpms2, Jam3, Lin7a, Abcg8, Trip13, Hexim2, Ghr, Lrfn5, Smtn, Armc3, Cdhr4, Cd44, Trim10, Pou5f1, Epha2, Zdhhc22, Upk3b, Fkbp4, Ulk4, Slitrk6, Gzmk,
Stxbp6, Cbln2, Samd5, Slc29a1, Gabra4, Agxt2, Rasgrp3, Ssbp1, Amotl1, Zfp423, Dipk1c, Bace2, Axin2, Col11a1, C4ORF46, Myo1h, Tm4sf20, Odad2, Cda, Galnt14, Necap2, Tektl1, Tafa5, Wfdc5, Ttll6,
Ush2a, Atg4b, Prdm1, Rbms3, Fam81b, Nphs1, Mbd6, Odad4, Tymp, Asl, Bbs9, Atg3, L1cam, Dync2h1, Etfa, Lhfpl3, Spp2, Med12l, Tcf7l2, Ppil6, Prss57, Epha1, Plin1, Adamts13, Gjd4,
Pax3, Acsl3, Lypd6b, Plcb4, Ppie, B3gat3, Ttc19, Bex4, Rasl11a, Prkcd, St3gal4, Rgs16, Stag2, Krt75, Serpinb6a, Fxyd7, Slc24a1, Lypd6, Tyrp1, Col15a1, Tnc, Mef2a, Dpy19l2, Dpep2, Slc25a18,
Gli3, Irx2, Nrip2, Tubgcp3, Stk32b, Cnksr3, Grid2ip, Pde6c, Cbln4, Rtp1, Pax6, Pcgf5, Myo3b, Acbd7, Aqp2, Lhfpl2, Erp27, Camk2d, Arhgap44, Tanc1, Csnk2a2, Clcf1, Tecta, Ppm1n, Edil3,
Pitx2, Hoxb8, Kif27, Cnih3, Kcnh8, Glra3, H2bc7, Or2b11, Plcxd2, Fxyd3, Enkur, Lin37, Agrn, Fzd5, Rwdd3, Syt9, Phactr4, B4galt5, Nxph1, Dydc2, Col16a1, Chrna3, Pth2r, Ttc27, Iscu,
Fbxo3, Fbxl13, Gdpd4, Tiparp, Slc25a15, Tsga13, Ywhaq, Cd83, Rims3, Dsg3, Oprd1, Rccd1, Epha8, Pla2g4f, Apln, Prkcq, Disp3, Psmb2, Ankrd34c, Marchf11, Pfdn5, Ier3, Slc6a11, Cdh7, Lin28b,
Prap1, Npr2, Dusp23, Megf11, Npas1, Hgd, Prc1, Spaca7, Or10a2, Timp3, Mpzl3, Zbbx, Plekhg1, Mmp10, Dnajc25, Grin2d, C1ORF189, Pkib, Rfx6, F2rl2, Arsj, C1ql2, Gprc5c, C5ORF51, Ros1,
Arid1b, Grin3a, Apold1, Foxj1, Cbln1, Or52b4, Aknad1, Slc7a13, Th, Tlr9, Rere, Hsd17b6, Popdc2, C16ORF96, Krtdap, C22ORF23, Pcdha5, Rln1, S100a4, Slc25a34, Lrch2, Dop1a, Cdc7, Rcn2, Ddx41,
Clic6, Fads1, Adgrd1, Tnks, Snapin, Zbtb4, Stx5a, Spock3, Alk, Insl6, Dand5, Adgrf5, Mgat4c, Gstcd, Eif2b5, Lrrcc1, Sgpp1, Tyw1, Vgll2, Slc25a42, Vwa3a, Cd2, Wscd1, Tmem239, Ntng1,
Ikzf4, Ccne1, Dhx35, C9ORF117, Elavl2, Mak, Rab3c, Shisal1, Btbd16, Eml2, Cfap100, Tmem127, Dnajc27, Tubd1, Spata3, Ctnna2, C19ORF18, Htr4, Ociad2, Kntc1, Or6n1, Snx29, Ctns, ZNF23, Dnajc4,
Asb10

Down-regulated or lower (300):
Acss3, Acyp1, Ada, Adgra3, Adh7, Adra2a, Afp, Agfg2, Agps, Alox12b, Alox5ap, Amz1, Ankrd16, Ankrd2, Ankrd49, Aplf, Apoc2, Aqp5, Arap1, Arfip1, Asb17, Atf3, Atg10, Bche, Bcr,
Boll, Brms1, Btg3, Btn1a1, C10ORF10, C1ORF146, C1ORF35, C5ORF22, C5ORF47, Cant1, Capza3, Casp8, Ccdc42, Ccdc70, Ccrl2, Ccs, Cd274, Cd302, Cd4, Cdcp2, Cenpq, Cep290, Cep350, Cfap263, Cfap68,
Chd1, Cldn6, Clic5, Cntd1, Col23a1, Col7a1, Copb2, Cpn2, Cpsf4l, Creb3l3, Crem, Crh, Crybb1, Csf3, CST9L, Cth, Ctsz, Cxcl16, Cxcr3, Cyp1a2, Cyth4, Dach2, Dhrs11, Dhrs7c, Dhx29,
Dhx34, Dkkl1, Dlx2, Crp, Dmp1, Dnase2a, Dpf2, Dtymk, Eef1akmt1, Eif2ak1, Elovl3, Emilin2, Eps15l1, Eps8l3, Epx, Esrp2, Etv3, Exosc6, F2, F9, Fahd1, Faim, Fam124b, Fbn1, Fbp2,
Fem1a, Fgd2, Fgl2, Fhl2, Fhl5, Fkbp14, Fli1, FLJ22184, Fndc3b, Fosl2, Fscn2, Fuca2, Fuz, Gab2, Gdf2, Gdf9, Gfus, Gna15, Gpn2, Gprc6a, Gsdma, Gstm4, Gstm5, Guca1b, Hao1,
Hesx1, Homer3, Hoxa4, Hoxc12, Hoxc13, Hpcal1, Hs1bp3, Hsd17b2, Htr3b, Htr6, Htra1, Hydin, Iapp, Igf2bp3, Il2rb, Il7, Inhbc, Ino80c, Ipmk, Itih1, Kcne2, Kcnk13, Kif12, Kifc1, Kmo,
Krt13, Lck, Lrch4, Lrp2bp, Lrrc26, Lrrc8e, Lrriq1, Maml3, Mapkap1, Mapre1, Marveld3, Mcee, Megf10, Mei1, Mrc2, Mrgprx3-ps, Mrps12, Ms4a5, MS4A6A, Msl1, Mthfs, Mtmr9, Muc6, Naa30, Nfxl1,
Niban1, Nipsnap3a, Nlrc3, Nlrp10, Nr1i3, Nr2f2, Nuak1, Nufip1, Ocm, Olfml2b, Or13a1, Or13g1, Or5a1, Osgin1, Otol1, Otor, Ovca2, P2rx3, Pafah2, Pag1, Parp14, Parp3, Parva, Pdcd5, Pde11a,
Pdpn, Pdss2, Pdzk1ip1, Pgd, Pgr, Pipox, Pold3, Ppm1d, Ppp1r14d, Procr, Prr23a1, Prss12, Psmd10, Qpct, Rab2b, Rab7b, Rassf7, Rbbp8, Retn, Rmnd5b, Rnf139, Rnf40, Ror1, Rps6kl1, Rrp36,
Rspo2, Sdf2l1, Sdk1, Septin14, Sh3bgrl, Slc14a2, Slc16a14, Slc17a8, Slc26a8, Slc35a4, Slc7a6os, Snrnp27, Spon2, Spry1, Sptlc3, Srsf11, Stat5b, Stn1, Ston2, Stx19, Sumo3, Tap2, Tas2r146-ps1, Tbxa2r, Tbxas1,
Tcta, Tex22, Tfap2a, Thg1l, Thop1, Tlr8, Tm6sf1, Tmem140, Tmem143, Tmem147, Tmem219, Tmem237, Tmem9b, Tmprss5, Tmprss6, Tmub1, Tnfrsf12a, Tnn, Tomm40l, Tpp1, Trdn, Trh, Trim25, Trmt6, Trp53inp1,
Tsc22d2, Tssk3, Tstd1, Txk, Txn1, UGT2B10, Urb2, Usp16, Vil1, Vill, Xirp1, Xpa, Yap1, Zbp1, Zbtb22, Zfp202, Zfp580, Zfp654, Zfp691, Zfp770, Zg16, Zic4, Zmynd10, ZNF184, ZNF362
